NAT2 (Homo sapiens): relations recorded in curated interaction databases

NAT2 interacts with APC (IntAct/BioGRID) [PMID 25640309]; APP (BioGRID) [PMID 21832049]; ATM (IntAct/BioGRID) [PMID 25640309]; AURKA (IntAct/BioGRID) [PMID 25640309]; BAG4 (IntAct/BioGRID) [PMID 25640309]; CDH1 (IntAct) [PMID 25640309]; CDKN2A (IntAct/BioGRID) [PMID 25640309]; CDKN2C (IntAct/BioGRID) [PMID 25640309]; ERBB2 (IntAct/BioGRID) [PMID 25640309]; FZR1 (BioGRID) [PMID 25640309]; H1-2 (IntAct/BioGRID) [PMID 30021884]; HMMR (IntAct/BioGRID) [PMID 25640309]; IGF1R (IntAct/BioGRID) [PMID 25640309]; KLK5 (IntAct/BioGRID) [PMID 26186194, 28514442, 33961781]; MBD4 (IntAct/BioGRID) [PMID 32296183]; NAA10 (HPRD) [PMID 12888564]; NBN (IntAct/BioGRID) [PMID 25640309]; PALB2 (IntAct/BioGRID) [PMID 25640309]; PPM1D (IntAct/BioGRID) [PMID 25640309]; PTBP1 (IntAct/BioGRID) [PMID 30021884]; RAD51 (IntAct/BioGRID) [PMID 25640309]; STARD7 (IntAct/BioGRID) [PMID 26186194, 28514442, 33961781]; STK11 (IntAct/BioGRID) [PMID 25640309]; WT1 (IntAct/BioGRID) [PMID 25640309]; ZNF346 (IntAct/BioGRID) [PMID 26186194, 28514442, 33961781].